YWHAG
Homo sapiens, Harmonizome dataset Pathway Commons Protein-Protein Interactions

tyrosine 3-monooxygenase/tryptophan 5-monooxygenase activation protein, gamma. This gene product belongs to the 14-3-3 family of proteins which mediate signal transduction by binding to phosphoserine-containing proteins. This highly conserved protein family is found in both plants and mammals, and this protein is 100% identical to the rat ortholog. It is induced by growth factors in human vascular smooth muscle cells, and is also highly expressed in skeletal and heart muscles, suggesting an important role for this protein in muscle tissue. It has been shown to interact with RAF1 and protein kinase C, proteins involved in various signal transduction pathways. [provided by RefSeq, Jul 2008] (NCBI Entrez Gene Database, 7532)

Link: http://www.ncbi.nlm.nih.gov/gene/7532
Set type: interacting protein
Association: protein-protein associations from low-throughput or high-throughput protein-protein interaction data
Measurement: association by data aggregation

Genes (2006):
PHKA2, H2BC17, LRRK2, PPP2CA, KRTAP19-5, LATS1, ITGA2, TMEM102, LRCH3, KRT73, IRS4, PPP6R3, MYO1C, POLR2B, STX1A, LATS2, PLEC, TUBB, ARF4, AKAP13, RAB10, CUL5, EPPK1, PIN1, HK2,
NARS1, PRKAB1, RPS3A, SLC3A2, SEC61B, DDX3Y, NF1, SPTLC2, DEFA3, BSN, LRPPRC, CYCS, PDZD11, MED29, CSNK1D, GARRE1, POLR1B, TMED2, VPS28, DNAJC10, ERP44, KAT5, RPL18, SRSF4, CGN,
DGKG, MRPS6, RPS15, NUP153, AKAP8L, MED13, KTN1, TMED9, RPS26, SLC25A12, APRT, MAPRE1, CAPRIN1, EIF4E2, CPA1, NAA15, DHX30, PPP1CB, CYLD, SYNJ1, PPP6C, WIPF1, SFN, NAPG, SON,
FANCD2, CERS1, CTNND1, EXOSC10, H2BC9, YBX3, PAICS, SYT2, TRPV4, HEBP1, MED27, RTCB, GTF2I, GAREM2, RANBP9, H2BC21, CSNK1A1, H1-5, TPM3, PIP4K2C, LPCAT1, PHC1, ARPC4, PRTN3, H2AC1,
HDAC2, CYP51A1, DHRS7B, SFXN1, HSPH1, GNB1, MLEC, GID8, DMTN, MYL12A, HNRNPF, LARS1, TANK, CCDC158, CBX3, PRPF40A, SNRPD1, POLR1G, RPS25, DIMT1, NAV1, TCP1, BOLA2, AP2S1, MCM3,
NAA10, STON2, RAB1A, OPCML, DOCK5, SLC2A1, GAREM1, RAB5B, TFE3, PRKCZ, HSD17B12, MAP3K14, FRYL, SQOR, NUP62, GIGYF1, CDK16, DLAT, PAK1, MTREX, PABPC1, SRP68, ANXA3, SMG7, CACYBP,
TUBB4A, NSUN2, LYAR, KSR1, TXNDC5, ZC3H18, CTNNB1, AAK1, VIPAS39, PRP4K, KRT85, PSMD13, DOCK11, BTRC, YWHAZ, ATP5F1A, GNB2, GBF1, THRAP3, HSPA9, CLTC, BAG6, FERMT3, MYCBP2, HMGA1,
GAPVD1, CALM1, PNN, CAT, CCNY, SUMO1, ACTR1A, ELANE, MAPK14, FBXW11, DHX16, UBA1, KIF1C, TJP2, DIAPH1, ATP1A1, SETD1A, NCBP1, NME2P1, XRCC5, RASAL2, PPP1R12A, MARK4, H3-3A, SCRIB,
EEF1A1, HNRNPU, CCT6A, EIF3I, PTPN11, FASN, ARF5, ARHGEF6, PATJ, TP53BP2, SAFB2, HM13, RPL6, GALK1, CDKN2A, RAF1, ANP32A, RPL31, EPB41L3, DDX17, AGPS, CSRP1, DYNC1LI1, GPATCH8, NQO2,
VCL, PALS1, FBXO22, UBR4, MPDZ, EDC4, HNRNPA2B1, MYH2, DFFA, AMOTL2, CALU, STAU1, RCC1, SLC25A1, FARSB, IGHA1, TH, FLII, PFN1, RPSA, SAMD4A, CADM1, MAP3K7, IKBKE, NDUFV1,
CAD, CDK7, SACK1B, CCDC6, KRT35, RIF1, SIPA1L3, THOC2, NDUFS2, PLEKHA5, SMARCD1, ARRB2, PRKCD, HNRNPH2, RPS12, PFKL, ATXN2L, DPY30, WRNIP1, PGAM1, RAB35, SAFB, BCAR1, GPRASP2, PSMA3,
SART3, EIF3D, PPP2R1A, RPL14, ATP5F1C, FAF2, APPL1, PPIB, CCDC8, LEO1, CLINT1, TUBA3C, STK38L, H2BC15, CEP250, IPO8, KIF5C, CTNNAL1, MKI67, PTGES2, LYPLA2, NDUFA2, MAP3K2, PRKCG, YBX1,
RAB8A, PRKCSH, EPS15L1, RPL7A, HYOU1, KRT16, FLOT2, ACSL3, RALGPS2, AP3M1, UNC45A, CNOT1, HBA2, KIF2C, IGHG1, BZW2, DSG1, HTT, TAB1, KRT78, CNGA3, SNRPB, CDK17, NDUFS1, ASNS,
GLRX3, CPM, ARFGEF2, GOLGB1, PTGES3, PSMB4, LIMA1, CPNE1, SH3RF1, USP8, KRT18, CSE1L, TTC9C, GNAO1, CPSF7, H2BC26, CAND2, PRKCI, AP3B2, ANP32B, IGF2BP3, PHB2, ITGB1, TIA1, NUP93,
RPS18, CSNK1G3, NDUFB9, H1-2, DEFA4, HSPB1, PHF5A, CLK1, FLG2, S100A9, RPL10, SH3BP5L, NDUFS5, SLC25A5, DNAJB12, CAPN1, KPNB1, AHNAK, HUWE1, MYH7, KRT37, HSD17B4, TPI1, KRT15, RPL21,
CCAR1, PGAM5, SPIN3, KRT80, GRIP1, USP37, TKT, SOS1, H2BC14, NCKIPSD, KCNK9, CDK13, POLR2C, UPF1, PDIA4, LRP11, H2BC3, STOM, TYSND1, SRSF10, POLR1C, SNRPD3, PSMA5, EEF2, RFC3,
CBL, LRRC59, RBBP4, SARS1, H2AX, LETM1, IMMT, SNAP25, LMNB1, HNRNPDL, PGRMC1, BCLAF1, PELP1, RPS28, KRT19, NUP188, SYNPO, GRB2, TGM3, AUP1, PSTPIP2, SUMO3, HDAC7, NAP1L4, MACF1,
SNRNP40, AMOT, TMED10, DNAH3, KPNA2, MYCBP, ATP6V1B2, APP, UBA52, R3HDM1, RBBP7, TRAP1, HSPA4L, ACAT1, EEF1E1, FH, TBKBP1, SUB1, CPSF3, S100A11, CDC37, MCMBP, MAGOHB, CLIC2, PTPN3,
H2BC11, EMD, DKC1, UBR5, ESYT1, PRKAB2, H2BC5, PCNA, RPL8, RPS20, RPS3, PSMG2, ITGA4, RBMX, PPP2CB, NEFH, MED26, RING1, MYH3, CCNC, RTN4, ACIN1, SAP18, ARAF, PIAS2,
SACK1H, MOB1A, SCML1, RTKN, SPINDOC, GSTO1, HNRNPL, TP53BP1, INPPL1, LGALS3BP, SCAMP3, TBC1D1, CDKN1B, TIMM50, FER, PRKDC, CLNS1A, WBP2, SIK3, PNP, PDLIM5, SHCBP1, SYNPO2, DYNLL2, DDX5,
DCAF1, ASAH1, SRSF11, PARP8, CANX, MDN1, BLTP3B, PABPN1, RFC4, DHRS2, IPO5, RAB5C, RND3, TUBB3, ARHGAP12, CNN2, AGER, EPRS1, DDX3X, COX6A1, MYLK2, CHD4, LRFN4, YARS1, HNRNPM,
EIF2S3, H2BC12, AURKA, ELMO2, BANK1, SEPTIN7, ADAR, PRKRA, GTPBP4, EIF3H, MPHOSPH9, SCCPDH, MAPK8, TBCD, RPS21, FDFT1, NDUFV2, SHROOM3, CSNK2A1, CUL9, ODR4, AHCY, LUC7L2, MYBBP1A, KIAA1671,
DDB1, RPN2, XPO1, ARG1, NOP58, CNBP, CSNK2A2, RPL22, PI4KB, DGKH, RNH1, PIK3R4, CRTC3, CYB5R3, ABCD3, TBC1D15, HACD3, TUBA1B, MSN, SPTLC1, FBL, SAMSN1, PICALM, AARS1, RAB11B,
BSG, NDRG1, NONO, RADIL, KRT13, HMGB1, SHTN1, EIF4B, CAMKK2, SHC1, ARR3, KCNK15, CLASP2, POLR2E, GIT1, NUMBL, PLOD2, UBE2L3, HEATR1, PIK3C3, TSPAN10, BMI1, NDE1, EIF4H, CS,
ARHGAP32, CAND1, SEC24C, IRS1, PIAS1, SHKBP1, SPR, SLC25A3, STXBP5, KPNA3, H2AC21, SMARCC2, CHD7, SRPRB, EIF5B, CDK11B, SKIC8, VANGL1, HDLBP, CTSD, MED24, COASY, PPT1, SF3A3, GDI2,
SSRP1, CHMP2A, RPS6KA3, KIAA0408, XRCC6, PRMT5, S100A2, NADK, HRAS, SNRNP70, PPP1CC, GMPS, COPB1, PDAP1, CDK2, RAD50, GCN1, PHKB, CDC5L, HSPA12A, RBX1, RABEP1, PSMC1, KRT6A, SORBS2,
STIP1, DHX9, PDE4D, SLC25A6, FARP2, TBC1D22A, ACTN2, LMNA, SRRM2, TUBA8, AP3S1, RPN1, DYRK1A, RPS27, ZBTB21, HOXC10, RPL15, DDX27, VPS26A, TOPBP1, KIF23, EFTUD2, SLC2A4, HNRNPCL1, ILF2,
DMD, PLEKHA7, MAP1B, FEN1, TRIP13, EIF3G, ERLIN1, ZCCHC8, PIKFYVE, ARCN1, GOPC, STK10, HSPD1, NELFA, PPP2R2A, STX4, POLR2A, KRT7, NCBP2, NOLC1, FLNC, TAF15, PLAA, ALDOC, CCT8,
SEC61A1, HK1, DDOST, DACT1, EIF3J, NOP2, RPL5, ATP5PO, RPS4X, DNAJA3, PRPF8, PRKCQ, HSPA1L, DCD, CAMSAP2, ALDH18A1, TAF2, SF3B3, EIF2B2, H2AC20, EPB41, GP1BA, STT3A, S100A10, CAPNS1,
ASAP1, KLC1, BIN1, PTPN13, TRIM28, EIF2B4, CEP164, MON2, TOMM70, YBEY, KANK2, HMGB2, NUP50, PDIA6, EIF3K, TNK1, KRT17, SNRPA1, NDUFB10, H1-10, DEFA1, PRKCB, HDAC3, GRK5, CTTN,
RPL29, IGLC1, TXN, PPP1R3D, SCFD1, PRDX3, IRS2, PPIF, SIK2, WDR44, VAPA, SHPRH, EMG1, HDAC1, FAR1, WIPF3, AP2A1, DYNC1H1, EIF5A2, FLNA, MYL3, PARD3B, GSS, AP2M1, CCT5,
UQCRH, SMC3, CUL2, SDHA, TIAM1, NACA, ERCC4, RPS5, KIF1B, MAP4K5, DNM2, P4HA2, RRM1, CDK19, AFDN, GSK3B, S100A8, PRPF38B, EPB41L1, ITGAV, RPL27A, TM9SF4, H2AC13, DARS1, SCO2,
CDC25B, SHMT2, MYDGF, AGRN, FSCN1, STAT1, APOBEC3C, NLRX1, PLCG1, DES, ATP5PB, CAMK1D, CPAP, SUCLA2, AGFG1, RPL23A, FAU, LTF, MRPL13, PCGF2, RUVBL1, SNRPE, VAV3, IPO7, MDM4,
PTK2B, PIGK, OAT, H2AC7, MPP1, ATP2B4, BCL9L, ACTA1, GLS, MPO, PIK3R1, H2AC6, TMPO, CPVL, DOCK4, EWSR1, TBK1, RPL10A, STAT5B, ARHGEF16, POLR1F, CIAO2B, SRSF9, TNK2, DGKE,
PALS2, ACLY, ITSN2, HNRNPA3, MED13L, RIPOR2, NAA38, LAMB2, MYL6, GALE, STK33, STAT2, ACTG2, CWC22, ARFGEF1, DDX18, HNRNPH1, PIP4K2A, LSR, ATAD3A, KRT31, GSN, PTOV1, TIMM9, NCOR2,
BCR, FLOT1, PPL, NOP56, BAIAP2, RASSF2, LIMK1, HSP90AA1, DYNLL1, RPS6KA1, MARK1, U2AF1, MED16, SRSF3, NCK1, GSTK1, ARHGEF2, KRT8, SOS2, TUBB4B, CA4, ZC3HC1, PRKCA, GAB2, NIPSNAP1,
EPHX1, SMAP2, MAP3K6, KRAS, PIK3R2, MCM4, PSMA7, STAMBPL1, SUPT5H, PYCR2, RABGEF1, N4BP3, PRKAR1A, RSU1, DDR1, CELF2, SNCA, MTDH, FOXO1, WDR77, VDAC1, TCOF1, TUFM, PSMB3, PAK5,
KLHDC2, CCS, SYP, DIRAS2, HSPA1B, DCAF7, MRPL38, H4C6, CTPS1, ACTN4, ABL1, USP54, NELFB, TNPO1, CCT2, SCAP, ECH1, TFAM, CLTA, AJUBA, KRT2, TSPYL4, GRWD1, NDUFA5, KPNA4,
SNRPA, STAMBP, B3GNT1, AKR1C1, TEAD1, H2BC13, ANXA1, SORBS1, PPM1A, POLDIP3, DHCR7, PPFIBP1, KLC3, TNIK, HDAC5, PKM, EPB41L2, PSMC3, PTPRJ, MAPK7, HAX1, ACSL1, CD59, SNX18, DNAJA2,
VAT1, STX1B, COPS5, RSRC1, TBC1D4, GNPAT, CD44, GAR1, SFPQ, STXBP1, LDHA, RAB11A, PRKAG2, MAPKAP1, MAP3K1, TRA2A, MELK, ARPC5, DPF2, PPP5C, AP3B1, SRPK2, ACTA2, PSMD9, KIF3A,
RAD9A, RAC1, DHX15, SMARCA4, GEMIN4, PAFAH1B1, SH3RF3, UCP2, INA, AMOTL1, PRNP, PGK1, RCC2, TRAF1, GOLGA2, PIP, PDPK1, RPL12, NUCLEOLIN, RCN1, ARID1B, DHRS7, POT1, IDI1, MATR3,
ALDOA, TBC1D5, EPN1, LMAN2, SUMO2, DENND1A, AURKB, TRAFD1, PHB1, TERF1, ATP5F1B, CTSB, WDR6, MACROD1, PMVK, TAGLN2, MYH13, DDX39B, MARK2, KHDRBS2, MEF2C, ACTN1, FUBP1, CCT4, RPA1,
UQCRC2, AMPD2, TUBB6, RPS19, SEPTIN9, MRPL12, RNF17, LGALS1, PDHA1, JAKMIP1, TBC1D22B, CSNK1G1, MYH11, SQSTM1, TINF2, PKN2, ESD, CSTF1, SHROOM2, MED15, JUP, FGD6, ALB, CKB, HSPA7,
COPRS, DNM1, TMX1, CCNT1, HARS1, EIF2AK4, TMOD3, CSNK1A1L, LRP1, DPM1, CCT7, TSG101, CRTC2, ARHGEF11, MFAP1, SPTAN1, SIPA1, GOLGA7, EDC3, SKP1, RPL35A, CLPB, FAM13B, AIMP2, RHOC,
HSPB6, TBL1X, RPS10, NDUFS3, DLD, UBL5, TPM1, CAPZB, HSP90AB1, VPS35, SET, MAPK3, MSL2, HECTD1, PARD3, DCP1A, MAP4, ALDH1B1, TUBA1C, RPL23, AFG3L2, SMC4, NEDD8, RPL28, PRPS2,
ACO2, MARS1, SPTBN1, SF1, KRT10, GIGYF2, CLASP1, NAT10, COX5B, LCP1, CKAP4, TFG, PSMA4, HSD17B10, MPRIP, POLR1A, H3C2, APOB, SPAG5, SRP9, PRPF6, LTB4R, SMG1, KRT1, USP15,
GP1BB, CEP170, RPL7, BRAF, WNK1, TTLL12, LYPLA1, HSPA4, RPL18A, CFL1, PSMD2, WDHD1, MYOCD, MAGED2, TRA2B, YME1L1, ACTR2, NUFIP2, RALY, CRK, GLUD1, CACNA1S, YES1, FBXO6, RAD23B,
PPM1H, RPS17, ERLIN2, CTSH, GART, RACGAP1, COX6B1, RAB2A, PDCD10, RAP2B, RPL3, RPL13, PPP1CA, MTMR12, SYNCRIP, NUDT16L1, ATP2A2, SERPINH1, CUL4A, PA2G4, SRRM1, TUBA4A, SLIRP, PSMA6, EPN2,
FBXW8, H1-0, DNMT1, RPL17, RMDN3, ACTG1, MED23, CUL7, PPM1B, CAMKK1, ELAVL1, AP2A2, ECPAS, TTC28, RPS11, PABPC4, NOP10, IPO4, SYK, TUBB2A, MLLT3, CLIC5, YWHAE, CLIC1, CTSG,
FRMD5, IGLC2, LSM12, CASP3, NCK2, SNRPB2, NAE1, PFKFB3, EEF1A2, KLC2, H1-1, EML3, COLGALT1, RUVBL2, BAG5, COMT, RANBP1, PRKACA, PIK3AP1, PCID2, NUP155, YWHAQ, COX5A, NEDD4L, BLVRB,
CHEK1, MAP2K2, RPS6, ST13, RFC2, RPL19, RPS6KA4, TGM2, GNL3, ILK, COPB2, ENY2, DST, PIK3C2B, SS18, CAMK2G, GPAT4, ACACA, MCM2, SH3PXD2B, EIF3A, MRPS23, LRBA, AKT1, CSN2,
ARRB1, CSK, DNAJA1, CRTC1, ACOT13, RGS12, PAK2, PTPN12, RAB14, RPL32, TPP1, RPL27, PRPF4, PFKFB2, PKN1, ARHGAP20, ZFP36, CALR, ABLIM1, PPIA, EIF4A3, HRNR, STK3, NUP205, ITGA5,
PTPN18, VCAM1, CCT3, PPP3CC, WDR36, CYFIP2, GLUD2, ZNF384, NUDC, ILF3, RAI14, RAPGEF2, PANK2, DLST, MCM6, PLP1, ERCC6, RBM10, SURF4, HSPA6, HADHA, HLA-C, USP28, RPS8, IGF2BP1,
UBE2R2, EGFR, PRKAA2, NKTR, ACTR3, RPA2, HSP90B1, RPS7, GFAP, UBE2V1, TPD52L1, MAGOH, RCN2, KRT33B, CSNK1G2, PPIH, HNRNPH3, CSNK1E, TNFAIP3, BMP2K, CSNK2B, STXBP3, MAP3K5, MAP3K3, PRDX5,
KCNK3, RPL35, PRDX6, SAR1B, APMAP, RAB6A, CNTN1, KIAA0930, GAPDH, NPTN, SRC, PTPN1, TIPIN, ADAM22, NOMO1, YTHDF2, ERRFI1, SF3B4, EZR, QARS, LARP1, POLR1E, TPM4, SEPTIN2, TRIM21,
MYH9, PIK3R3, XRN2, TSC1, SGPL1, NDEL1, CRKL, CLTB, SAMD4B, MED8, RANBP2, G3BP2, NEGR1, DDX42, PAK4, SIRPA, BASP1, MAST2, CAVIN1, ACOT8, CORO1C, THY1, TMEM161A, APOE, SEC31A,
MAPK1, GNAI3, SCN1A, RAN, GNB1L, HSPA5, SNX27, CALD1, ANKHD1, DBN1, NDUFA9, DPYSL2, ATRIP, ERH, DDX6, VASP, ASAP2, TARS1, PCGF6, SPIN1, DENND4C, ROCK1, RPS23, MED12, CGNL1,
RICTOR, VPS33B, FAM53C, PRMT1, MYO18A, SSB, CAMK2D, TANC2, PSMB1, SRP14, C1orf35, MAP3K11, G3BP1, YWHAB, SRGAP2, CYFIP1, ABCF1, IGHG2, DDX20, HSPA8, H2AC19, FRY, DDX1, NUAK1, ATP2A3,
EXO1, NRAS, MTX1, H2AC12, ARF6, RARS1, ZFP36L2, PTPN14, MYH10, HTATSF1, PPID, ANXA2, KLB, CHUK, CBX4, WDR26, PPFIA1, USP9X, SEC22B, ARHGEF12, LASP1, MED9, XPO5, CKAP2, SLC25A13,
FKBP4, STUB1, FRMD6, ATP6V0B, HGS, COX6C, NAF1, AP2B1, LDHB, PIK3CB, CALML3, PABPC3, UTRN, KIF5B, LIN7C, DGKZ, NDUFA13, ACTB, PSMC5, RPS14, MAST3, EEF1G, VIM, APBB1, RANGAP1,
VAC14, MRPL43, ATAD3B, OLA1, QKI, NIP7, RACK1, CUL1, PRDX1, PHC2, HDAC4, UBE2M, CAPZA1, CUL4B, PSMC4, H2BC7, AZI2, CDC42EP1, IGF1R, USP7, HDAC6, ZW10, SF3B1, RPL11, LRP1B,
SLC30A7, TRIM32, CLPTM1, SLAIN2, CLCC1, SLC25A4, MST1R, USP39, MYH1, HNRNPA1, UQCRC1, CWC27, ING1, RBBP6, PES1, DMBT1, RRBP1, NBPF8, KMT5B, SCOC, H2BC18, EIF3E, LARP4B, PTBP1, ACTL6A,
NRCAM, NCOR1, H2AJ, CTNNA1, BROX, ALDH3A2, VCP, PRLR, CORO1B, PAFAH1B3, ITGB4, UTP18, DYNC1I2, SIMC1, RPL36, GRPEL1, SAG, DDX21, EIF5A, MVP, PPM1G, FRS2, ARF1, KARS1, AP3D1,
EEF1A1P5, PML, TFRC, TYMS, IGLC6, DYNC1LI2, PPIG, ITPRID2, WWC1, VGF, MED20, MOGS, ACACB, EIF2A, SNAP23, ZYX, MET, UBE2N, H2BC12L, SDC3, LMO7, PFDN2, H2AC14, CHLSN, PRPF3,
NECAP2, PRKAA1, PKP2, DNAJC13, RTRAF, YAP1, BAG2, LUZP1, KHDRBS1, IGF2R, GYS1, RAPGEF6, TACSTD2, SRPK1, DNAJB1, HNRNPD, RAB11FIP1, GSTP1, KRT34, TOP2A, HUS1, ABCE1, SCYL2, RAB2B, ARHGEF1,
TET2, KRT5, PPP2R5D, UBB, RAD1, SRP72, TEC, RPS2, SACM1L, EIF3L, FBN2, LRP4, RPS6KA6, HNRNPA0, ANXA5, PLOD3, RAB11FIP5, TGIF2LY, P4HA1, HSPG2, IGF2BP2, SVIL, GAB1, REEP1, PSMD1,
ULK3, TLN1, TP53, NAP1L1, EEF1B2, PCM1, TRIP11, IGKC, VAMP8, APLP1, RAE1, U2AF2, HADHB, PRKAR2A, REEP4, SNRNP200, FAM120A, ARPC5L, ESYT2, RPS16, MCM5, HNRNPUL1, BAG3, WWTR1, ARL8B,
SMC2, RPLP2, UBE3C, CDC25C, CPSF6, NUP210, ACOX1, NEFL, CUL3, STK11, SMCHD1, DSC1, ACADVL, MDM2, RDH11, LONP1, RAP1B, CEP95, PPP3R1, TIMELESS, ACSM3, HNRNPR, ARHGEF7, SND1, FKBP5,
HBZ, EIF4A1, PSMD12, TPR, NCKAP1, DOCK7, SH2D5, STRAP, RABGAP1, TTYH2, PSMA2, CPNE8, HP1BP3, PSMD11, NUMA1, RBM12, PSMG1, SEC23B, ERC1, LMBR1, S100A7, VDAC2, PSMC2, PRKAG1, KLC4,
PI4KA, BACH2, RPS13, RPL37A, CAPZA2, CYC1, GPRC5A, ANKRD18A, PCBP1, UBC, PSMD3, GEMIN5, ALYREF, PSMD4, IDS, LRFN1, PLA2G12A, ZNF546, ATR, IQGAP1, SERPINB12, HUNK, TUBA1A, MAGED1, PUM1,
ZNF326, SF3A1, CEP170B, QPCTL, PRPF19, SH3PXD2A, MYL4, DENND4A, KCTD17, PDHB, AGAP3, ARL2, TTI1, EIF3C, NSDHL, MAP2K1, ERP29, FLNB, ARHGAP17, AKT1S1, ERO1A, UBE2NL, KRT77, CKAP5, IL7R,
MED4, CALCOCO2, RPS24, G6PD, USP24, ATF2, HSPE1, SNRPD2, ACSL4, LUC7L3, HDDC2, RPS9, MDH2, MED17, STK38, BAIAP2L1, PSMB5, OGT, RPL13A, SH3BP4, KCTD3, BCAP31, HNRNPK, NPM1, CLPX,
PSMB2, GNAZ, IMPDH2, STAM, MARK3, ARAP1, RNF2, NF2, RFC5, MED25, H1-6, SRI, KIF26A, PCBP2, GANAB, RASSF8, KRT6B, RPS29, VDAC3, EPS15, SRSF1, C1QBP, RPL26, ARPC3, PLA1A,
STT3B, RPL4, PGRMC2, MOV10, EIF3B, AIFM1, TDRD12, HNRNPAB, RANBP6, USP42, OPTN, PTCH2, ADRM1, BAD, NISCH, AK2, SAXO6, GIT2, H2AZ2, AIMP1, MICALL1, SLC6A1, PHC3, EIF5, TK1,
CDK3, ACTBL2, COPE, PDIA3, NHP2, DISC1, RPS15A, RDH13, TTN, PIM1, OSBPL8, BYSL, ARHGEF4, AHSG, KCNAB1, CENPF, PFKP, RPLP1, CLSPN, COPS4, PSMC6, UBFD1, PRPSAP2, FOXO3, DSP,
H1-3, FN1, PPP2R2B, PAFAH1B2, NHS, SSBP1, COPA, WEE1, ARID1A, GSK3A, SERBP1, FUS, LYZ, CDK4, MRPS34, TBL1XR1, KIDINS220, RAD17, TOP1, PLOD1, MRE11, CBLB, RPL24, ARHGAP21, PDCD5,
KRT38, SAR1A, R3HDM2, MYL12B, SRSF6, SLC7A5, SMC1A, NELFE, OSBPL3, LBR, HNF1A, ANKS1A, VANGL2, EEA1, CDK18, HIVEP2, HNRNPUL2, MRPL15, DAB2, ALDH7A1, NKRF, PHGDH, H2AC4, PYCR3, CD2AP,
WASL, SMG5, ACTC1, PIP4K2B, IARS1, SF3B2, HNRNPC, MARCKS, PDCD6, CLK3, LANCL1, RAB7A, YWHAH, DNM3, POTEKP, MED14, GDPD1, H2AC25, PIK3CA, ATP1B3, INPP5E, NOS2, MAP4K3, CIP2A, KRT14,
GAK, ZRANB2, RBFA, CAP1, RAB11FIP2, EEF1D, PSMB6, CLK2, CKMT1A, MIF, NTM, MEX3B, GPM6A, PHLDB2, SRM, RPL30, SNU13, PIK3C2A, EIF3F, RGS3, WIPF2, KRT9, SPRR2E, RPLP0, FAM27E3,
DDX47, KRT82, HIP1, MRPS28, TEAD3, EIF4G1, TOR1AIP1, TSC2, UCP3, ZNF638, STK4, KANK1, KIRREL1, ENO1, MSH6, CDK11A, MRTO4, NCLN, COL8A1, KRT4, RAP1A, ACTN3, P4HB, CNP, FAM234B,
PGD, NAPA, RAB4A, RNPS1, CHAF1A, PUF60
